Organism: Homo sapiens
Source: ChEA3 tissue library, fibroblast
Content: genes co-expressed with the factor in samples of this tissue

Co-expressed genes (300):
BARHL2, HEY1, POU4F1, DUSP15, ZNF703, PDX1, LBX1, NKX2-5, KRTAP19-1, RPS2, CDX2, E2F6P4, HOXD13, DADB-110M10.7, XXBAC-BPG32J3.19, RHOXF1P3, RADX, PRDM13, NUP62CL, AMOT, H1-0, NKX2-4, NHLH2, EN2, SMIM45,
HMX1, MAZ, GPR27, CLEC4F, FOXC1, RHOXF1, CSNK1E, HAPLN2, EMD, RPL39, CEBPG, RP6-24A23.6, ATF4, RNF40, HOXB9, RP11-364B14.3, CDC25A, SHISA8, SPDYC, ESX1, MST1, IRS4, VARS2, RPL4, RPS4X,
CD207, CYP4F32P, CBY2, EEF1G, BCOR, GDI1, CDC7, HS6ST2, PRSS30P, RPL41P2, SPINK2, CDT1, PRRT4, TOMM20, RAC3, ZNF664, PAN2, DDX17, YARS1, FOXRED2, APH1A, CRYGD, MAGEB18, CKMT1B, EEF2,
SLAIN1, PYGL, FOXN4, DIPK1B, EXO1, GRK6, RPL29, MAPK15, MST1P2, SNRNP70, FLT4, ZNF282, TRAV19, PRRC2A, GBX1, TAF5L, HDAC1, PPP1R8, PRR14, WDR6, PARP1, ZNF711, PYGO2, SENP3, CDK16,
DHFR, PRCC, GOLGA2P7, SMG5, MAML1, SESN2, ZNF777, TBC1D10B, RPL7A, TSC22D3, LONP1, CRKL, FBXL19, CEBPA, IGLVIVOR22-1, MTA1, CA2, TUBBP5, COQ8A, USP1, ADCK2, GSTM3P1, RHOXF1P1, H1-10, STRN4,
ZCCHC12, HELT, MAGEB2, PES1, SCAP, OLIG1, MYBL2, PYCR2, RBM11, RABL6, NEURL4, CSPG5, RPS17, RACK1, DHX30, PBX2, FOXK2, CA8, KHSRP, RNF138, KLHL14, ZNF503, RPRD1A, NUP133, AK2,
SCRIB, REPIN1, TMUB1, CD2BP2, RPS8, KDM5C, RPS7, INO80E, CKMT1A, EZHIP, LIG1, PDXP, RECQL4, SBF1, GRK2, KHDRBS1, RPL36A, SYNGR4, AP000936.1, RPL18, DDIT4, DUS1L, AARS1, MDC1, CPSF7,
ZNF24, ZNF48, RPSA, MIEF1, ARHGAP39, DGCR2, RPL24, PRPF19, TAB1, FAM199X, ZBTB12, TELO2, CMTR1, TAOK2, SSRP1, MTA2, CRYGFP, ZBBX, PRKCSH, LUZP4, NFKBIL1, RPL3, HIRA, USP19, U2AF2,
RRP1B, MEN1, DCLRE1A, BAG6, BEX2, RPS6, HNRNPA0, CALM3, TAS2R2, DDX39B, TMEM259, JOSD1, MAGEA2B, E2F1, TUBGCP6, FBRS, AL589743.1, GPC3, RBM15B, NUP205, ASNS, SF3A1, STOX1, MYO3A, POLD1,
MNX1, HMGN1, HNRNPUL1, CHERP, DMRT3, PLCG1, RPL26, AGAP3, NOXA1, KIFC2, HIRIP3, TCOF1, SLC2A4RG, DENND11, RPS9, PHGDH, DEAF1, HES4, PICK1, SGSM3, IRF2BP1, SERBP1, TRABD, AAMP, POGK,
NELFB, CDC42EP1, UBTF, ZNF205, RPL8, GSK3A, PRRC2B, SH2B1, AXIN1, ZBED10P, MAPK8IP2, HIC2, PAGE4, TMEM74B, CHTF8, UPF1, GTPBP1, ILF3, RP11-2C24.9, PNMA8A, KRTAP19-3, FKBP8, AFDN, LRFN1, RPL11,
SOWAHA, STK25, SCML1, CDC34, PKN1, TMEM250, RP11-392E22.5, ZCCHC3, TRAV18, RPS2P5, SHMT2, PELP1, FEM1B, PTBP1, FEN1, RPL6, CIZ1, KAT2A, TBC1D4, NEMP1, SF3A2, ACIN1, BRD2, PPP6R2, ATXN2L

Transcription factor: ZNF768 (zinc finger protein 768)
